Organism: Drosophila melanogaster
Source: Gene Ontology annotations
Aspect: biological process
Evidence codes: IEA electronic annotation

Genes annotated directly (2):
- chb (chromosome bows): involved in, IEA
- mys (myospheroid): involved in, IEA

Further genes annotated to more specific terms (114):
Abi, Abl, Abp1, alpha-Spec, Apc, Apc2, Arfip, Arpc5, atl, Atx2, beta-Spec, Btk, CCDC53, Cdc42, Cep135, CG10376, CG1674, CG31715, CG32066, CG4230, CG43658, CG43737, CG6891, CG7423, CG9288,
Cip4, conu, Cortactin, cpa, cpb, cta, Cyfip, DAAM, dar1, dgt2, dgt3, dgt4, dgt5, dgt6, dia, Efa6, FAM21, Fhos, Fign, fliI, flr, fog, futsch, Gbeta13F, gek,
Gel, Ggamma1, gish, GMF, Hem, hep, HSPC300, if, IRSp53, Jupiter, Kank, LamC, LRR, Mhc, mir-1, mlt, Mms19, Mnat9, mora, msd1, msd5, msps, mthl1, mv, mwh,
Naa80, Naus, Nedd4, nod, nwk, p38b, Patronin, PICK1, PsGEF, qua, RhoGAP68F, RhoGAP92B, RhoGEF2, RhoGEF4, Rhp, Rok, sals, SCAR, shot, smog, spas, spoon, Src64B, ssh, Strump,
Svil, SWIP, tacc, Tbcd, Tm2, tmod, trio, twf, Vhl, Vrp1, wac, wash, WASp, Whamy

GO term: regulation of supramolecular fiber organization
Any process that modulates the frequency, rate or extent of supramolecular fiber organization.
Identifier: GO:1902903
Parent terms: is a regulation of cellular component organization
Regulates: regulates supramolecular fiber organization
Child terms with annotated genes: regulation of microtubule polymerization (18); regulation of microtubule depolymerization (16); regulation of myosin II filament organization (8); regulation of sarcomere organization (3); regulation of actin filament organization (72); negative regulation of supramolecular fiber organization (34); positive regulation of supramolecular fiber organization (31); regulation of cardiac myofibril assembly (2)
